alzheimers disease
Homo sapiens, Harmonizome dataset KEGG Pathways

A dementia that results in progressive memory loss, impaired thinking, disorientation, and changes in personality and mood starting in late middle age and leads in advanced cases to a profound decline in cognitive and physical functioning and is marked histologically by the degeneration of brain neurons especially in the cerebral cortex and by the presence of neurofibrillary tangles and plaques containing beta-amyloid. It is characterized by memory lapses, confusion, emotional instability and progressive loss of mental ability.. A progressive, neurodegenerative disease characterized by loss of function and death of nerve cells in several areas of the brain leading to loss of cognitive function such as memory and language.|A degenerative disease of the BRAIN characterized by the insidious onset of DEMENTIA. Impairment of MEMORY, judgment, attention span, and problem solving skills are followed by severe APRAXIAS and a global loss of cognitive abilities. The condition primarily occurs after age 60, and is marked pathologically by severe cortical atrophy and the triad of SENILE PLAQUES; NEUROFIBRILLARY TANGLES; and NEUROPIL THREADS. (From Adams et al., Principles of Neurology, 6th ed, pp1049-57)|A dementia which is an incurable disease of unknown cause, starting in late middle age or in old age, that results in progressive memory loss, impaired thinking, disorientation, and changes in personality and mood, that leads in advanced cases to a profound decline in cognitive and physical functioning, and that is marked histologically by the degeneration of brain neurons especially in the cerebral cortex and by the presence of neurofibrillary tangles and plaques containing beta-amyloid. (Experimental Factor Ontology, EFO_0000249)

Set type: pathway
Association: protein-pathway associations from curated pathways
Measurement: association by literature curation

Genes (28):
A2M APBB1 APH1A APOE APP BACE1 BACE2 C1QA C1QB C1QC CASP3 CASP7 GAPDH GSK3B HSD17B10 IDE IL1B LPL LRP1 MAPT MME NAE1 NCSTN PSEN1 PSEN2
PSENEN SNCA TNF
